trimethyllysine dioxygenase activity
Homo sapiens, Gene Ontology annotations

Catalysis of the reaction: 2-oxoglutarate + N(6),N(6),N(6)-trimethyl-L-lysine + O2 = 3-hydroxy-N(6),N(6),N(6)-trimethyl-L-lysine + CO2 + succinate.

Identifier: GO:0050353
Parent terms: is a 2-oxoglutarate-dependent dioxygenase activity
Aspect: molecular function
Evidence codes: EXP inferred from experiment; IDA direct assay; IEA electronic annotation; IMP mutant phenotype

Genes annotated directly (1):
- TMLHE (trimethyllysine hydroxylase, epsilon): enables, EXP PMID:11431483; EXP PMID:15754339; IDA PMID:15754339; IMP PMID:23092983; 3 more

Shown not to apply (1):
- TMLHE : enables, IDA PMID:15754339
